Organism: Mus musculus
Source: miEAA, GO Annotations indirect mature

microRNAs (12):
mmu-let-7b-5p, mmu-miR-129-5p, mmu-miR-149-5p, mmu-miR-153-3p, mmu-miR-15a-5p, mmu-miR-19b-3p, mmu-miR-26a-5p, mmu-miR-297a-5p, mmu-miR-301b-3p, mmu-miR-324-3p, mmu-miR-340-5p, mmu-miR-5101

microRNA set: membrane coat (GO:0030117)
